Organism: Candida tropicalis MYA-3404
Source: Gene Ontology annotations
Aspect: cellular component
Evidence codes: IEA electronic annotation

Genes annotated directly (1):
- CTRG_06087 (uncharacterized protein): part of, IEA

GO term: dynactin complex
A 20S multiprotein assembly of total mass about 1.2 MDa that activates dynein-based activity in vivo. A large structural component of the complex is an actin-like 40 nm filament composed of actin-related protein, to which other components attach.
Identifier: GO:0005869
Parent terms: is a microtubule associated complex; part of actin cytoskeleton
